Organism: Gallus gallus
Source: Gene Ontology annotations
Aspect: biological process
Evidence codes: IEA electronic annotation; IMP mutant phenotype

Genes annotated directly (2):
- CDH2 (cadherin 2): involved in, IMP PMID:29760652
- LRP2 (LDL receptor related protein 2): involved in, IEA

Further genes annotated to more specific terms (2):
PHACTR1, ZNF365

GO term: neuron projection arborization
The process in which the anatomical structures of a neuron projection are generated and organized into branches. A neuron projection is any process extending from a neural cell, such as axons or dendrites.
Identifier: GO:0140058
Synonyms: neurite arborization; neurite branching; neuron projection branching
Parent terms: is a neuron projection morphogenesis
Child terms with annotated genes: dendrite arborization (2)
